# NONHSAG051809

Organism: Homo sapiens
Source: miEAA, NPInter precursor

microRNAs (4):
hsa-mir-181c, hsa-mir-181d, hsa-mir-421, hsa-mir-6807
